Organism: Homo sapiens
Source: TransmiR v3, ChIP-seq

Level 1: binding at a predicted promoter (141):
hsa-mir-10395, hsa-mir-10397, hsa-mir-10522, hsa-mir-10523, hsa-mir-11399, hsa-mir-1179, hsa-mir-1185-1, hsa-mir-1200, hsa-mir-12125, hsa-mir-12136, hsa-mir-1260b, hsa-mir-1284, hsa-mir-1289-1, hsa-mir-1302-1, hsa-mir-1302-10, hsa-mir-1302-11, hsa-mir-1302-2, hsa-mir-1302-3, hsa-mir-1302-9, hsa-mir-1303, hsa-mir-130b, hsa-mir-137, hsa-mir-151a, hsa-mir-186, hsa-mir-1972-1,
hsa-mir-202, hsa-mir-2054, hsa-mir-22, hsa-mir-2276, hsa-mir-2682, hsa-mir-300, hsa-mir-301b, hsa-mir-3085, hsa-mir-30b, hsa-mir-30d, hsa-mir-3132, hsa-mir-3156-3, hsa-mir-3159, hsa-mir-3165, hsa-mir-3180-2, hsa-mir-3185, hsa-mir-3190, hsa-mir-3202-2, hsa-mir-33a, hsa-mir-3609, hsa-mir-3620, hsa-mir-3651, hsa-mir-3670-2, hsa-mir-376a-1, hsa-mir-376a-2,
hsa-mir-376b, hsa-mir-376c, hsa-mir-3921, hsa-mir-3926-1, hsa-mir-423, hsa-mir-4278, hsa-mir-4307, hsa-mir-4314, hsa-mir-4451, hsa-mir-4452, hsa-mir-4496, hsa-mir-449a, hsa-mir-449b, hsa-mir-449c, hsa-mir-4500, hsa-mir-4507, hsa-mir-4514, hsa-mir-4521, hsa-mir-4526, hsa-mir-4531, hsa-mir-4537, hsa-mir-4538, hsa-mir-4539, hsa-mir-4632, hsa-mir-4638,
hsa-mir-4647, hsa-mir-4648, hsa-mir-4666b, hsa-mir-4669, hsa-mir-4671, hsa-mir-4687, hsa-mir-4726, hsa-mir-4728, hsa-mir-4729, hsa-mir-4779, hsa-mir-4796, hsa-mir-4799, hsa-mir-484, hsa-mir-489, hsa-mir-492, hsa-mir-508, hsa-mir-5190, hsa-mir-548ax, hsa-mir-548o, hsa-mir-548s, hsa-mir-548x, hsa-mir-5571, hsa-mir-568, hsa-mir-5690, hsa-mir-5700,
hsa-mir-5787, hsa-mir-603, hsa-mir-612, hsa-mir-6129, hsa-mir-615, hsa-mir-639, hsa-mir-650, hsa-mir-6506, hsa-mir-6511a-2, hsa-mir-6514, hsa-mir-653, hsa-mir-654, hsa-mir-6721, hsa-mir-6738, hsa-mir-6770-2, hsa-mir-6772, hsa-mir-6779, hsa-mir-6823, hsa-mir-6833, hsa-mir-6859-1, hsa-mir-6859-2, hsa-mir-6859-4, hsa-mir-6863, hsa-mir-6880, hsa-mir-6883,
hsa-mir-7-2, hsa-mir-7-3, hsa-mir-7157, hsa-mir-7160, hsa-mir-7846, hsa-mir-7850, hsa-mir-7973-2, hsa-mir-7978, hsa-mir-8063, hsa-mir-8065, hsa-mir-8070, hsa-mir-8079, hsa-mir-8083, hsa-mir-8089, hsa-mir-9-3, hsa-mir-922

Level 2: binding at a promoter supported by high-throughput data (29):
hsa-mir-4457, hsa-mir-16-1, hsa-mir-1278, hsa-mir-105-1, hsa-mir-6729, hsa-mir-4270, hsa-mir-3164, hsa-mir-140, hsa-mir-148a, hsa-mir-342, hsa-mir-4518, hsa-mir-553, hsa-mir-2110, hsa-mir-6769b, hsa-mir-6831, hsa-mir-4723, hsa-mir-15a, hsa-mir-6742, hsa-mir-6501, hsa-mir-548v, hsa-mir-6866, hsa-mir-4485, hsa-mir-4506, hsa-mir-105-2, hsa-mir-196a-1,
hsa-mir-4423, hsa-mir-6133, hsa-mir-3613, hsa-mir-767

Transcription factor: MAF (MAF bZIP transcription factor)
